Relations of Homo sapiens RBBP4 in MSigDB transcription factor motif sets, through Pathway Commons

RBBP4 has its expression controlled by ARNT; CEBPA; E2F1; ELK1; ETS2; FOXO4; GTF2A1; GTF2A2; MAX; MYC; NF1; SOX5; SOX9; SP1; SREBF1; SRY; TFDP1 [PMID 12909625]; ZBTB14.